establishment of spindle orientation (GO:0051294)
Caenorhabditis elegans, WormEnrichr library GO Biological Process 2018

Set type: genes annotated to a Gene Ontology biological process

Genes (51):
- aspm-1 (Calponin-homology (CH) domain-containing protein)
- bar-1 (Beta-catenin/armadillo-related protein 1)
- cdc-42 (Cell division control protein 42 homolog)
- ced-1 (Cell death abnormality protein 1)
- ced-10 (Ras-related protein ced-10)
- ced-12 (Cell death abnormality protein 12)
- ced-5 (Dedicator of cytokinesis protein 1)
- ced-6 (Cell death protein 6)
- ced-7 (ABC transporter ced-7;ABC transporter domain-containing protein)
- cmd-1 (Calmodulin;EF-hand domain-containing protein)
- dhc-1 (Dynein heavy chain, cytoplasmic)
- dnc-1 (Dynactin subunit 1;Dynein associated protein domain-containing protein)
- dnc-2 (putative dynactin subunit 2)
- dsh-2 (DiSHevelled related)
- egl-20 (Protein Wnt)
- gad-1 (Gastrulation defective protein 1)
- gpa-16 (Guanine nucleotide-binding protein alpha-16 subunit)
- gpb-1 (Guanine nucleotide-binding protein subunit beta-1;WD_REPEATS_REGION domain-containing protein)
- gsk-3 (Glycogen synthase kinase-3)
- hmp-2 (Armadillo/beta-catenin-like repeat protein;Beta-catenin-like protein hmp-2)
- hmr-1 (Cadherin-related hmr-1)
- let-99 (Protein let-99)
- lgl-1 (Lethal giant larvae homologue 2 domain-containing protein)
- lin-5 (Spindle apparatus protein lin-5)
- lis-1 (Lissencephaly-1 homolog)
- mig-14 (Protein wntless homolog)
- mig-5 (Segment polarity protein dishevelled homolog mig-5)
- mls-2 (Homeobox protein mls-2)
- mom-2 (Protein mom-2)
- mom-5 (Protein mom-5)
- npp-1 (Nucleoporin Nup54 alpha-helical domain-containing protein)
- npp-11 (Nsp1_C domain-containing protein)
- npp-13 (Nuclear pore protein)
- npp-3 (Nuclear Pore complex Protein)
- npp-4 (Nucleoporin p58/p45)
- nud-2 (Protein nud-2)
- ooc-3 (Chloride channel CLIC-like protein 1)
- par-2 (RING-type domain-containing protein)
- par-3 (PDZ domain-containing protein;Partitioning defective protein 3)
- par-5 (14-3-3 domain-containing protein;14-3-3-like protein 1)
- sax-7 (Fibronectin type-III domain-containing protein;Neuroglian)
- skr-2 (Skp1-related protein)
- src-1 (Tyrosine protein-kinase src-1)
- tba-1 (Tubulin alpha chain)
- tba-2 (Tubulin alpha-2 chain)
- tba-6 (Tubulin alpha chain)
- tba-9 (Tubulin alpha chain)
- unc-116 (Kinesin heavy chain)
- wrm-1 (Armadillo repeat-containing protein wrm-1)
- Y19D2B.1 (Tubulin_C domain-containing protein)
- ZK1127.4 (Protein BCCIP homolog)
